Postaxial Polydactyly, Type A6
Homo sapiens, Rat Genome Database disease ontology annotations

Identifier: DOID:9003877
Synonyms: PAPA6
Parent terms: is a Postaxial Polydactyly
Evidence codes: IAGP association of genotype and phenotype

Genes annotated directly (1):
- ZNF141 (zinc finger protein 141): IAGP from ClinVar; IAGP from OMIM; IAGP from ClinVar PMID:23160277; 1 more
